SP9 (Sp9 transcription factor)
Homo sapiens, ChEA3 tissue library, osteoblast

Content: genes co-expressed with the factor in samples of this tissue

Co-expressed genes (300):
CDX2, MAGEB6, CIR1P2, UTF1, L1CAM, GPR179, BEND4, IRS4, PAX7, TNNI1, GATA5, SHD, AC006548.26, AC073464.11, AP000362.1, CASP1P1, CH17-60O17.1, CH17-60O17.4, CTD-2272G21.1, CTD-2526L21.2, CTD-2587H24.4, CTD-2651B20.2, DUX4L10, DUX4L11, DUX4L14,
DUX4L15, ENSAP3, FAM8A3P, FGFR1OP2P1, GKN3P, HBZ, HMGB1P29, IGHV3-79, IGLV3-29, IGLV7-46, KRTAP8-2P, MAGEB2, MGAT2P1, MRPL50P1, MTCO2P4, MYCLP2, NCOR1P3, OR8S21P, PPP1R2P5, RP11-1149M3.2, RP11-130N24.2, RP11-16F15.4, RP11-179A10.3, RP11-197B12.1, RP11-294C11.11,
RP11-300I6.5, RP11-366M4.14, RP11-408E5.4, RP11-432M8.19, RP11-544M22.3, RP11-636N17.1, RP11-983G14.2, RP4-607J2.1, RPP40P2, SSR1P2, TRBV12-2, TRIM43CP, UGT1A5, USP17L12, USP17L21, VDAC1P12, VN1R91P, CYP4F32P, GAGE12C, GAGE12D, IGHV3-42, LA16C-349E11.1, PPP1R26P3, RP1-66C13.4, RP11-294C11.3,
RPL7P3, TRIM51BP, UNCX, MYOD1, VGLL2, OR10R3P, MYF5, MYL2, RP6-24A23.6, C6orf15, WT1, MEPE, ACTC1, RP1-302G2.5, RP11-320N7.1, MYMK, TAC3, NCAPGP2, MSTN, AC006022.4, AF238380.8, FAM166AP1, FGF4, FIGLA, IL6RP1,
MS4A13, OR7E83P, RP11-230C9.1, RP5-1100H13.3, RP5-831C21.1, SPIC, TRIM49D1, YY1P1, MYH7, F13A1, XAGE1A, RAPSN, SMYD1, CHRND, ELAVL2, KCNH2, BECN2, ASB5, BPIFA1, CAMKV, MYL1, LBX1, POU4F1, GABRA3, NPY5R,
ADGRA1, NKX2-1, ALPK3, LHX6, SOX8, WNT3A, SOX21, MYBPC1, CDH15, HOXB8, MYOG, PRAME, PAGE2, NOP56P2, ACTA1, HOXB6, AVPR2, FNDC5, CHRNA1, KCNQ2, PRRT4, MNX1, EPHA7, OR2W3, NGFR,
HOXB5, SFRP5, UTS2R, NRAP, TNNT2, AMH, DUSP9, SGCA, KLHL41, NKX2-4, FOXD3, MYL11, SBK2, MYO18B, CAV3, CT45A10, RP11-775A1.2, KLK8, SAGE1, DUSP13B, MMP9, RP11-723C11.2, TNFRSF13C, GZMB, HOXB3,
HOXB9, XIRP2, FITM1, PRR35, CBFA2T3, MB, FLT4, HS3ST5, NES, ARPP21, MAPK15, DUX4L13, GH2, IGHVII-65-1, CKM, HMX1, BHLHE23, CARD18, GRPEL2P3, IGHV7-81, IGLC3, OR2AT2P, OR7E163P, RP11-273P3.1, RP11-63E5.1,
NNAT, SCGB1C1, TRDV2, TNNC1, TCF15, DLL1, MYBPH, IGFBPL1, GALNT13, JPH1, GATA4, TBX20, KLHL40, MAGEA2, ARHGAP4, PAGE5, MAGEA1, MYO3A, ELMOD1, CHRNG, ADGRG6, TRIM58, MYF6, PITX3, VSIG2,
OLIG2, ACTB, HOOK1, GATM, FAM163B, PRF1, RBFOX1, LTK, BMP7, MUSK, LAD1, NKX3-2, AC079987.2, RP13-26D14.2, TRGV2, CHRNA4, TP73, MAGEA4, MGAT5B, MPO, FGFR4, PRDM13, FXYD6, VASH2, AHCYP3,
RASGRF1, RP11-551L14.8, MEGF10, EN2, RP11-34E5.4, GBX1, SFTA3, TNNT3, COX6A2, TMEM235, RP1-85D24.1, LRRC17, CTBP2P2, DOK7, ILF3, TMEM229A, SKP2, LHX1, HAND1, CHRNB1, CAVIN2, NWD2, TRIM55, NKX1-2, QRFPR,
ZBED10P, LIN28B, GABRQ, MYCL, MATK, SMPX, CTD-2318O12.1, NUP210P1, RP11-169D4.4, RPL23AP28, CRPP1, RP11-641A6.8, FOLR1, NKAIN4, FRMPD1, IGKV1OR-2, OR2T8, GPC2, PRPH, LYPD6, KCNJ4, PDX1, HBB, CA2, OR4F4
